# hsa-miR-1203

Organism: Homo sapiens
Source: Harmonizome dataset TargetScan Predicted Nonconserved microRNA Targets
Set type: microRNA
Association: target gene-microRNA associations predicted using nonconserved miRNA seed sequences
Measurement: association by computational motif search

microRNA 1203. microRNAs (miRNAs) are short (20-24 nt) non-coding RNAs that are involved in post-transcriptional regulation of gene expression in multicellular organisms by affecting both the stability and translation of mRNAs. miRNAs are transcribed by RNA polymerase II as part of capped and polyadenylated primary transcripts (pri-miRNAs) that can be either protein-coding or non-coding. The primary transcript is cleaved by the Drosha ribonuclease III enzyme to produce an approximately 70-nt stem-loop precursor miRNA (pre-miRNA), which is further cleaved by the cytoplasmic Dicer ribonuclease to generate the mature miRNA and antisense miRNA star (miRNA*) products. The mature miRNA is incorporated into a RNA-induced silencing complex (RISC), which recognizes target mRNAs through imperfect base pairing with the miRNA and most commonly results in translational inhibition or destabilization of the target mRNA. The RefSeq represents the predicted microRNA stem-loop. [provided by RefSeq, Sep 2009] (NCBI Entrez Gene Database, 100302211)

Genes (119):
WDR91, RASD1, SLN, TMEM184C, PTP4A3, C11orf52, KRT73, NICN1, MCTS1, GLI2, CXorf49, CXorf49B, DEF8, TBX2, INTS5, IPO9, SYNDIG1, LZTS2, TRPM2, PIF1, PPP1R3C, NHLRC4, NRG1, SOX12, FRMD4B,
MPV17L2, UNC119, PTH2, CYB561, LCA5, MGRN1, TEX22, FOSL2, NKX3-2, KAZN, CACNA2D4, MLC1, ABCF2, SPG7, CASKIN1, PLCD3, DYNLRB1, TOLLIP, KIF22, MYO10, CD300A, GATA5, CANX, TRIM35, TBC1D30,
SYT12, DNAJC11, C10orf55, EARS2, TSPAN9, SLC12A5, MCAM, PPIF, AMER1, OR2C3, SOX11, SLC38A12, THAP3, SLC25A35, ESPNL, GIMAP5, PDPK1, PLCB3, PGPEP1, GIMAP1-GIMAP5, CNOT11, ARHGAP19, XPNPEP2, COL6A3, ACSF3,
SFRP2, MATN1, ESPN, EDN3, DOT1L, EIF2B5, TMEM44, INO80E, ADGRG5, TNK2, CCDC13, TRIP10, CACNG6, NOL11, HIP1, FBXL14, P2RX1, C21orf58, EPHA4, ADM5, NPC2, IFITM10, CAPN1, KIAA0040, MASP2,
HYAL1, POFUT1, LBP, TLX2, SLC25A34, MXRA8, AGK, NR4A2, SLC39A13, MTUS2, DCAF4L2, EPS8L1, UNC5C, HRH2, ORMDL2, USH1C, DCAF4L1, LIMD2, ZNF512B

Link: http://www.targetscan.org/cgi-bin/targetscan/vert_70/targetscan.cgi?mirg=hsa-miR-1203
